Organism: Homo sapiens
Source: Harmonizome
Sets of proteins targeted by drugs by data aggregation

CD19, NRAS (ANTI-CD19 CAR-T CELLS)
SSTR3 (SST3-ODN-8)
DRD2, DRD1, HRH1, HTR2A, EHMT2 (MOLINDONE)
EHMT2 (OXOTREMORINE METHIODIDE)
OPRM1 (BMS-986124)
CXCR2 ([125I]CXCL5 (HUMAN))
GPR119 (OLEOYL-LYSOPHOSPHATIDYLCHOLINE)
PLCG1, NT5E, KDM4A (ΑΒ-METHYLENEADP)
GPR132 (NOX-6-7)
RIPK1 (GSK'547)
HSD17B10, CYP2C9, VDR (BMS-182874)
NR1H2, NR1H3, PPARA (LXR-623)
RXFP3, RXFP4 ([125I]RELAXIN-3 (HUMAN))
GLA, MGAM (MALTOSE)
MRPL36, RPSA (KANAMYCIN SULFATE)
GPBAR1 (COMPOUND 15 [PMID: 25411721])
NR3C1 (DEXAMETHASONE ACETATE)
ERBB3 (ANTI-ERBB3 MONOCLONAL ANTIBODY REGN1400)
TP53 (MDM2 INHIBITOR AMGMDS3)
CD22 (YTTRIUM Y 90 EPRATUZUMAB TETRAXETAN)
CHRM5, CHRM4, CHRM2, CHRM3, CHRM1 (SOFPIRONIUM BROMIDE)
GALR3, GALR1, GALR2 ([125I][TYR26]GALANIN (PIG))
ERBB2, EGFR (ORIC-114)
ZSCAN25, GRIA4, GRIA3, GRIA1, GRIA2, CYP3A4 (PERAMPANEL)
MTNR1A, MTNR1B (S22153)
EGFR (CETUXIMAB SAROTALOCAN SODIUM)
TOP1 ((20S,21S)-7-CYCLOHEXYLFLUOROCAMPTOTHECIN)
SLC6A2 (GUANETHIDINE MONOSULFATE)
HTR2A (4-BROMO-2,5-DIMETHOXYPHENETHYLAMINE)
CYP2D6, CYP3A4 (LEVOPROPOXYPHENE NAPSYLATE)

Collection: DGIdb Drug Targets 2026
